Organism: Mus musculus
Source: Mouse Genome Informatics, Mammalian Phenotype annotations of single-gene genotypes

Genes whose perturbation gives this phenotype (13):
- Brinp1 (bone morphogenic protein/retinoic acid inducible neural specific 1): Brinp1<tm1Imts>/Brinp1<tm1Imts> PMID:24528488
- Cdkn1a (cyclin dependent kinase inhibitor 1A): Cdkn1a<tm1Tyj>/Cdkn1a<tm1Tyj> PMID:15067031
- Gdf11 (growth differentiation factor 11): Gdf11<tm1Clf>/Gdf11<tm1Clf> PMID:15976303
- Gt(ROSA)26Sor (gene trap ROSA 26, Philippe Soriano): Gt(ROSA)26Sor<tm1.1(CAG-Insc/GFP)Jakn>/Gt(ROSA)26Sor<+> PMID:22017987
- Katna1 (katanin p60 (ATPase-containing) subunit A1): Katna1<tm1a(KOMP)Wtsi>/Katna1<+> PMID:31685876
- Llgl1 (LLGL1 scribble cell polarity complex component): Llgl1<tm1.1Vv>/Llgl1<tm1.1Vv> PMID:15037549
- Lncbar: Lncbar<em1Bcgen>/Lncbar<em1Bcgen> PMID:35020876
- Lrrk2 (leucine-rich repeat kinase 2): Lrrk2<tm1Arte>/Lrrk2<tm1Arte> PMID:23270607
- Mirc20: Mirc20<tm1.1Blel>/Mirc20<tm1.1Blel> PMID:26212322
- Psen1 (presenilin 1): Psen1<tm1Shs>/Psen1<tm1Shs> PMID:12391611
- Rbl1 (RB transcriptional corepressor like 1): Rbl1<tm1Mru>/Rbl1<tm1Mru> PMID:15353549
- Trp53bp2 (transformation related protein 53 binding protein 2): Trp53bp2<tm1Xlu>/Trp53bp2<tm1Xlu> PMID:20619750
- Zbtb18 (zinc finger and BTB domain containing 18): Zbtb18<tm1Haok>/Zbtb18<tm1Haok> PMID:23395638

Phenotype: increased neuronal precursor cell number
increased number of the neuroblast embryonic cells that develop into nerve cells or neurons
Identifier: MP:0004980
Synonyms: expansion of neuronal precursor cells; increased NPC number; increased number of neuronal precursor cells
Parent terms: is a abnormal neuronal precursor cell number
